# PMC9013128-NIHMS1795992-supplement-6.xlsx-ARID2 MUT Dowregulated-Gene Name ARID2

Organism: Homo sapiens
Source: Enrichr library Rummagene transcription factors
Set type: gene sets mined from supplementary tables of open-access papers
Resource: https://rummagene.com/

Genes (712):
SOWAHA, PSG1, GRAP, TSLP, ALG2, CCDC8, PLA1A, BRD1, MID2, SESN2, MCF2L, H2AC20, ROBO2, DNAH2, BSPRY, REXO4, SLC9A3, PDPK1, STRADA, PRXL2B, GSTT2B, EPB41L1, PECR, NPLOC4, CRACR2B,
EGF, BLCAP, GSTM1, MPV17L, SCARF2, KAZN, PLCG1, FAHD2A, CAMKK1, GTF3C1, FBLL1, MMAB, ACAA1, BEGAIN, FZD9, SLC39A8, GRINA, PDE4D, MPO, SMPD2, CCDC125, ZFYVE21, CCNO, EIF4A3, CHST11,
INPPL1, RRP7A, ESR1, APOE, MAGEL2, SYNJ2, HHEX, ZHX2, PCBP2, AKT1, MEST, TMEM171, ZBTB42, GBGT1, SOX8, PPL, TGFB1I1, ASPNAT, KDM8, CMBL, RXRG, SCUBE2, PNMA2, GPRC5D, SLC37A1,
ATP9A, MTARC2, KDM2B, COL9A3, LIPC, FXYD6, SLC43A1, RTL5, AGPAT3, POU4F1, AVEN, TEAD3, NBL1, DOK4, HPGD, MICOS10-NBL1, MPST, ADCY9, CEACAM1, NAALADL1, CHRNB2, TRIM61, NCMAP, NKD1, SV2A,
FASN, GMPR, BMP7, CRPPA, VANGL2, ZNF516, NPM2, TLCD3A, CASKIN1, TRPM1, KLHDC9, FSTL1, PTGFRN, LRRK1, STK24, ACOT4, DTX3, BCHE, ANKRD34B, DEXI, TAFA5, MX2, PGAP4, EHMT1, DCDC2,
HOXA13, SMARCD2, ARPC5L, FMN2, OGDHL, SCAMP5, IRX1, CFAP92, LRP3, PGBD1, PRR5, AUTS2, PLCXD2, NYNRIN, CATSPERE, SARM1, PYGO1, CAPN1, DPYSL4, CEACAM5, SLC2A12, CNPY2, CD5L, CD101, DOLPP1,
MYOZ3, SLC1A1, SLC9B2, KCNK15, B3GNT8, DCAF7, CHAD, GSTT2, KNDC1, RAB42, CYP2J2, MYH7, POMT1, SPATA18, BOK, CBFA2T2, SMCO3, ARHGAP20, NPDC1, FAAH, AGMAT, PSAT1, SMPD3, NANOS1, GPR146,
PRDX2, BFSP2, NAT8, STRIP2, SIM2, NAT1, TMEM154, SLC16A10, UBE2O, TBC1D16, TRIM17, SALL2, PLXNA3, RTN4RL1, TOP3B, PSG3, ACADS, RANBP10, HOXC4, MTHFR, NAT2, DNAJC5, ATP10A, HERC1, MIGA2,
NUDT14, CITED4, SLC38A11, NLRP6, CLCN4, UCK1, PDPK2P, SMO, MRRF, PABIR1, SRRM2, FNBP1, CEACAM6, MORN3, IER5, ZFP92, GSTM2, FAHD2B, CRYL1, SOD3, SRSF12, UBXN10, SOX7, MYLK3, LSR,
EMILIN3, DHCR7, PNPLA7, RPL7A, DOLK, SPINT1, CES2, RDM1, TAFA3, ARFRP1, ABCC6, TMEM215, EBF4, MAX, PISD, UCHL1, DIDO1, GPR161, PRR13, FAM174B, MPZL3, UBB, PRDX6, LMBR1L, GNB3,
GDPD5, PRDX1, RNF114, LURAP1, AGPAT2, ABRACL, TNNI1, ADPRH, PAPSS2, PSG6, LRP4, KCNJ10, ORMDL2, FFAR2, HAPLN4, GARIN5A, MGST2, SLC31A1, TFCP2L1, IGHMBP2, TBC1D20, PI4K2A, FATE1, SLC47A1, MTARC1,
CEACAM7, SIRAL2, PDXK, ZNF608, SERINC2, TMEM204, FARP1, RUBCNL, IL12RB2, SCAF4, SMDT1, HEBP1, FES, IHO1, LHX6, PKNOX1, SMIM3, GPR85, HOXB4, PANK4, ORMDL3, AMIGO1, HBA2, ALDH5A1, CECR2,
SZRD1, DNAJC30, PTGDR2, LHFPL1, TMEM98, APBA2, PRCD, DLL1, MFSD6L, HIRA, TRIM34, KIT, DDRGK1, HIPK2, PPP1R10, TSPAN31, DAB2IP, GSDMD, GMPPB, CTSK, KIF17, CRTAC1, SERPINB9, GOLM1, RLBP1,
BDH1, RABL6, SLC7A2, ESPNL, FOXN3, GLS2, ITPKB, CHN2, MSMP, SLC12A7, CORO6, MAVS, FAM110B, IKBKE, QPRT, ZSCAN12, MID1IP1, RNF213, SMAD9, INKA1, PHGDH, RAB27A, MX1, TMLHE, RRP7BP,
KIF7, AS3MT, NRG3, KIAA1614, SPTAN1, BUB1B-PAK6, CRAMP1, CILP2, SLC4A11, DDIT4L, CDKN1C, MAT2A, ADRA2A, CROCC, NKD2, ACOT11, GFOD1, IVD, NADK, SORBS3, GNAL, LRRC3, ZNF670, PALM, TOR2A,
ARHGAP17, RORB, LMTK1, LUZP1, ATP11A, GMEB2, B3GALT4, FSTL4, NPR1, PRRT4, FOXL2, MROH8, RXRA, CCDC136, GPX7, CPNE8, RDH12, RTN4R, NEIL1, COPZ2, NRIP3, PSG8, NSG1, HFE, RIPOR1,
TUBA8, ITM2C, TUFT1, RHOD, ACSF2, CORO2B, DMTN, SPOUT1, SLC9B1, HBA1, ENPP5, SPTBN2, CNDP2, UBA7, PATJ, ARHGAP10, MYO6, TRIL, SEC16A, ZER1, TMEM25, DERA, SHMT2, PGBD2, PDXDC1,
OBSL1, RPS6KL1, EMID1, WNK1, TMEM254, BOC, HOXB9, BAHCC1, NACAD, RAB38, PDLIM4, PDE11A, RIMBP3C, SNN, GAL, BCORL1, SPINDOC, PDXDC2P, NHSL3, ARRDC1, COMMD7, EIF4EBP2, KIAA0930, DDX24, CDC26,
LRRC43, RHBDL3, USP20, LXN, DPP7, SLC16A13, SLC28A1, PXMP2, BAG2, SUSD1, NFATC4, SBF1, SETD1B, LIPE, NOS2, MACROH2A2, NAAA, NEK8, KRTCAP3, B3GALNT1, NALCN, PPM1E, PAN2, ALOX15, ERVFRD-1,
TMEM150C, P4HTM, HOXB3, MYH10, NOL4L, WTIP, OSBPL7, SFXN5, GFRA3, ZNF609, C1QTNF4, RILPL2, FBLIM1, LDHB, TPCN2, VAMP5, CD302, LARP6, TCF7, PDE4DIP, MMEL1, GSPT2, SLC47A2, SMARCA2, H1-0,
C1QTNF12, GSTM3, PDE3A, SLC5A10, MBD6, ZNF629, HOXB13, INSYN1, OPLAH, TMEM141, NLRX1, IL17D, PSG7, PLAGL2, CCNJL, RIMBP3, TCF7L1, DCXR, CSDC2, SETD7, STAT6, ZNF853, AP1G2, PHETA2, MCHR1,
MAB21L1, MYO5C, KCTD14, CTLA4, CASP4, SRRM3, ICA1, KLHL22, MTSS1, CASP5, OBSCN, DACT2, NXN, VAX2, CFAP184, GREM2, AACS, CYP3A5, TM6SF2, DUS1L, PSG4, DOK5, SQLE, CYTL1, CCDC178,
EVC2, IFFO1, NIPAL2, SEC14L5, FXYD6P3, ITPRIPL1, PHKA1, FBLN5, TRPM6, SELENBP1, STK35, CYBA, SHE, RP1L1, KLHL34, GAL3ST1, SLC2A8, PLXNA2, BEND5, CPLANE2, SEZ6L2, PHYHD1, KRT27, RASL10B, PSG9,
IGSF8, MAST4, JPH4, SLC7A8, ZNF275, PDCD7, FCGRT, TBC1D1, EFHD1, PTPN3, NAB2, SREBF2, OSBPL2, CLIP4, TBC1D22A, SERP2, BID, F7, FAM78A, HOXB2, PIM3, DDX28, PRXL2A, CRACR2A, PNMA8B,
BCAN, SNPH, TNK1, RAB15, JAK1, QPCT, TMEM216, SLX9, AXIN2, SRC, ERP29, JMJD4, GUCD1, PM20D2, RAPGEF1, LY6G5C, ACE2, PROCR, SH2D4A, AFF3, BAIAP2L2, ANXA3, HIP1R, TRPC4AP, PNP,
KCNG3, STAP2, LGALS8, BAHD1, PLEKHO1, ENPP2, RRP1B, CARD6, ELFN2, GSTM5, ADPRHL1, ALDH1B1, PROSER2, CYBRD1, KCNQ4, RAB33A, C2CD2, CREBBP, FAS, HTATIP2, PPP1R3C, PPP1R13B, RBPMS2, DHRS7B, TIGAR,
RIMBP3B, GRAPL, KLF14, TCFL5, SPATA6L, LRRC4, CMTM8, PITPNC1, ABHD16B, NEURL1, TYW2, KLHL3, TUSC3, KIF12, IMPDH1, GGA2, CEP170B, ACCSL, RECQL5, PNMA8A, HOOK1, CCDC85C, NAT8B, CHMP6, BATF,
PYCARD, MID1, RNF144B, LRATD2, CDNF, UBE2I, GBA2, PLEKHA6, SPAG16, ABCG2, DLGAP1, LPAR6, CDC42EP4, CMKLR2, DCHS1, CCSER1, KBTBD11, TSKU, BST1, ITFG2, TOR3A, TST, IFT172, MAN1C1, IRX3,
GPLD1, CNTNAP1, ABL1, RBP7, PODXL2, ZBTB43, PAK6, ISM2, CNTFR, ZNF454, SPACDR, GTPBP1

Study: PMC9013128
